# nephric duct morphogenesis

Organism: Mus musculus
Source: Gene Ontology annotations
Aspect: biological process
Evidence codes: IGI genetic interaction; IMP mutant phenotype

The process in which the anatomical structures of the nephric duct are generated and organized. A nephric duct is a tube that drains a primitive kidney.

Genes annotated directly (5):
- Efnb2 (ephrin B2): acts upstream of or within, IMP (results in morphogenesis of nephric duct) PMID:25139858
- Lhx1 (LIM homeobox protein 1): involved in, IMP PMID:16216236
- Epha4 (Eph receptor A4): acts upstream of or within, IGI with Epha7 (results in morphogenesis of nephric duct) PMID:25139858
- Epha7 (Eph receptor A7): acts upstream of or within, IGI with Epha4 (results in morphogenesis of nephric duct) PMID:25139858
- Gata3 (GATA binding protein 3): involved in, IMP PMID:19112489

Further genes annotated to more specific terms (9):
- Mir216b (microRNA 216b)
- Pax2 (paired box 2)
- Osr1 (odd-skipped related transcription factor 1)
- Wnt9b (WNT family member 9B)
- Mir216a (microRNA 216a)
- Gpc3 (glypican 3)
- Mir217 (microRNA 217)
- Bmp4 (bone morphogenetic protein 4)
- Hnf1b (HNF1 homeobox B)

Identifier: GO:0072178
Parent terms: is a epithelial tube morphogenesis; part of nephric duct development
Child terms with annotated genes: nephric duct elongation (1); nephric duct formation (8); mesonephric duct morphogenesis (7)
